Set: Breast cancer, lobular
Species: Homo sapiens
Database: Enrichr library DisGeNET
Set type: genes associated with a disease
Resource: https://www.disgenet.org

Genes (21):
CEACAM5, TP53, CTNND1, BCAR4, ERBB2, TWSG1, PIK3CA, APC, ABCB1, DERL1, BRCA1, CTNND2, MUC1, EGFR, BRCA2, DACH1, TBC1D9, FHIT, VTCN1, GRIN1, CDH1
